# RXP470.1

Organism: Homo sapiens
Source: Probes & Drugs

Targets (11):
- MMP1 (matrix metallopeptidase 1): biochemical pActivity 4.17
- MMP10 (matrix metallopeptidase 10): biochemical pActivity 6.83
- MMP11 (matrix metallopeptidase 11): biochemical pActivity 4.74
- MMP12 (matrix metallopeptidase 12): inhibitor; biochemical pActivity 8.62
- MMP13 (matrix metallopeptidase 13): biochemical pActivity 7.08
- MMP14 (matrix metallopeptidase 14): biochemical pActivity 6.85
- MMP2 (matrix metallopeptidase 2): biochemical pActivity 6.72
- MMP3 (matrix metallopeptidase 3): biochemical pActivity 7.4
- MMP7 (matrix metallopeptidase 7): biochemical pActivity 6.2
- MMP8 (matrix metallopeptidase 8): biochemical pActivity 6.57
- MMP9 (matrix metallopeptidase 9): biochemical pActivity 5.9
